# nuclear type mitochondrial complex I deficiency 33

Organism: Caenorhabditis elegans
Source: Alliance of Genome Resources disease annotations
Evidence codes: IEA electronic annotation

A nuclear type mitochondrial complex I deficiency that has material basis in homozygous or compound heterozygous mutation in the NDUFA6 gene on chromosome 22q13.2.

Associated genes (1):
- nuo-3 (NADH dehydrogenase): implicated via orthology, IEA based on NDUFA6 (Hsa)

Identifier: DOID:0112097
Synonyms: MC1DN33
Parent terms: is a autosomal recessive disease; is a nuclear type mitochondrial complex I deficiency
